Organism: Homo sapiens
Source: ChEA3, ARCHS4 co-expression library
Content: the 300 genes whose expression follows the factor's most closely across public RNA-seq samples

Co-expressed genes (300):
ZNF582, CNOT6LP1, SLC37A3, NMT2, NRBP1, TCF23, FAM221A, RPSAP22, ZNF891, USP33, ZNF713, CA5A, NPFFR1, AP4S1, ZNF793, ZBTB8B, KIR3DX1, ZNF382, FOXL2NB, WTIP, PCDHA4, CRLF3, PDCL3P1, BCAS4, ZNF716,
PKD1L2, SH2D6, SPATA6L, TSLIG3C, WNT9B, CCDC122, OLA1P3, MCF2L2, HCAR1, ACOT11, HDGF, GALR1, U2AF2, C5AR2, LUC7L2, FAM228B, HTN1, ASB3, PPP5D1P, ZNF814, ZNF431, TRIM73, ZNF774, CFAP92, ZNF674,
CFAP69, OR7D2, MTO1, FAM227A, TIGD1, NXNL2, ZNF568, TPH2, TLCD2, ACBD7, TMEM212, ADGRD2, LHFPL5, ZNF383, MRPS17P1, MORN3, LRRC59, ZNF785, F2RL3, SZRD1, ZBTB25, ADAMTSL3, CAPNS1, AKR1B15, GANAB,
ZNF850, INO80C, TMEM184C, RPAP2, PTGES3L, LDHAL6CP, CATIP, HELB, CCDC90B, TRAF7, TMEM213, WDPCP, CLN5, NACC1, HYKK, MPV17L, NELFB, CCDC125, LRRC74B, TCAF2, WDSUB1, MGAT4B, PRPF19, ZNF506, FGF13,
WFDC1, GABPB2, EIF4G1, GTF2IP7, RAB1B, ZNF665, KCNV1, RAD23B, RNFT2, CYSLTR1, NFE2L1, RRN3P1, GYG2P1, PANO1, ZNF8, ZDHHC15, RILPL1, APH1A, MOGS, INTU, SFXN2, CFAP221, CHMP4B, GADL1, CATSPERG,
ZNF320, SLFN12L, ZNF556, ZNF426, CFAP74, ORC4, PCDHGA8, ATP1A4, P4HB, FSIP2, ZNF519, ASPA, ZNF829, MINK1, FAM120A, DZANK1, ODF2L, KCTD19, ARF3, UPF1, CSTL1, MYLK3, NUCB1, ZNF619, PRDM7,
GTF2IRD2, FRK, LRRC57, ZNF670-ZNF695, SHISA9, ZNF562, TMEM266, TRAV2, ZBTB8A, NUGGC, TMEM192, MEIOC, CENPB, PRKCSH, ZNF20, OPRD1, HNRNPA1P54, CCDC30, RHBG, RASA4DP, LINC02210, IGFL4, ZNF486, P2RX5-TAX1BP3, GNB1,
INGX, XPNPEP3, PCDH11Y, LRRC36, KIF6, NICN1, PXMP4, HINFP, SLC14A2, HDLBP, ACTN4, ZNF99, POU5F2, ZNF490, TMC2, KIAA1328, CATSPERB, FBXO15, PCDHA9, EXOC3L2, PDZD7, TMEM105, EFCAB6, IZUMO2, RPP14,
ZNF667, MIPOL1, ATXN7L3, KCNJ5, AKT1, GLIPR1L2, CCDC38, TEX9, TMED9, INPPL1, EPPIN, SLC35E3, CCDC169, ABCA9, ZNF200, CYB5R5, SLC25A16, ZSCAN30, EFCAB3, ZFP14, PAAF1, MKRN9P, RGPD5, ISY1-RAB43, ZNF471,
SLC39A7, RAD9B, PABIR3, VENTX, CLUH, KCTD18, EFCAB12, ZNF44, XKR9, BLTP2, SLC4A2, CYP27C1, BAG6, ZNF101, NOP9, ZNF445, OPRM1, SCAI, DVL1, ZNF675, PSMD10P2, DELEC1, CYP46A1, PKM, SLC26A8,
SH2D3A, ZKSCAN3, NMNAT1, FLII, CDC42BPB, ASTN2, PRR19, ZNF554, TOGARAM2, PCBD2, ANKLE1, PLEKHD1, RPS6KA5, GPR137C, LASP1, WDR1, LRIG2, HNRNPL, FAM153CP, POTEC, VARS1, MYO1C, SPDYE16, CABP4, TERB1,
CA5B, FER1L5, NPAP1, EIF5A, ZDHHC5, GRINA, TUBE1, GNB2, OPA3, LAMP1, C2CD3, DAPK2, YKT6, STKLD1, CEACAM22P, POLN, SDF4, ZNF37BP, ZNF587, ZNF726, PRRC2A, ATP9B, PSPN, EYS, USP5

Transcription factor: ZNF549 (zinc finger protein 549)
